# prostaglandin catabolic process

Organism: Homo sapiens
Source: Gene Ontology annotations
Aspect: biological process
Evidence codes: IBA biological aspect of ancestor; IDA direct assay; IEA electronic annotation

The chemical reactions and pathways resulting in the breakdown of prostaglandin.

Genes annotated directly (4):
- ABHD16A (abhydrolase domain containing 16A, phospholipase): involved in, IDA (has input prostaglandin D2; has input 15-deoxy-Delta(12,14)-prostaglandin J2) PMID:25290914; IEA
- PTGR1 (prostaglandin reductase 1): involved in, IDA PMID:25619643
- HPGD (15-hydroxyprostaglandin dehydrogenase): involved in, IEA
- LYPLA2 (lysophospholipase 2): involved in, IDA PMID:25301951; IBA; IEA

Identifier: GO:1905344
Synonyms: prostaglandin breakdown; prostaglandin catabolism; prostaglandin degradation
Parent terms: is a prostanoid catabolic process
